# decreased lean body mass

Organism: Rattus norvegicus
Source: Rat Genome Database, Mammalian Phenotype annotations

reduced amount of the fat-free physical bulk or volume of the body including all its components except adipose (fat) tissue

Genes whose perturbation gives this phenotype (1):
- Pmch (pro-melanin-concentrating hormone): PMID:19934402

Further genes annotated to more specific terms (1):
- Ghrh (growth hormone releasing hormone)

Identifier: MP:0003961
Synonyms: reduced lean body mass
Parent terms: is a abnormal lean body mass
Child terms with annotated genes: decreased percent body lean mass/body weight (1)
